# PMC8020666-pnas.2015855118.sd11.xlsx-LPS strongerResponse-Chimp IRF6

Organism: Homo sapiens
Source: Enrichr library Rummagene transcription factors
Set type: gene sets mined from supplementary tables of open-access papers
Resource: https://rummagene.com/

Genes (665):
AAGAB, ABCA1, ABHD17B, ABHD17C, ABRAXAS2, ACE, ACKR3, ACSL4, ACSS1, ADAM19, ADAM28, ADAMTS4, ADHFE1, ADPGK, AEBP1, AFF3, AGPAT3, AGTRAP, AHR, AHRR, AKR1C1, AKR1C2, AKR1C3, AKR1C4, ALDH2,
ALDOC, ALPK2, ALPL, ALS2CL, AMFR, ANGPTL4, ANKRD42, ANXA2, ANXA2P2, ANXA3, AOPEP, AP1M2, APCDD1, APLP2, ARFGEF3, ARFIP1, ARHGEF17, ARL15, ARL4C, ARNT2, ASGR2, ASTN2, ATAD1, ATG12, ATG14,
ATG3, ATP13A1, ATP6V1E2, ATXN7L3, B3GALNT1, BABAM2, BAIAP2L2, BAIAP3, BBOF1, BCAP29, BCAS3, BCL6, BCL9, BCORL1, BFSP2, BHLHE41, BICRA, BMP6, BNIP3L, BPI, BPNT2, BRK1, C3, CA12, CAB39L,
CACHD1, CACNB4, CALD1, CALU, CAMP, CANX, CAPG, CARNS1, CASP4, CASP5, CATIP, CBFA2T2, CCDC107, CCDC120, CCDC157, CCDC174, CCDC181, CCDC28B, CCDC88B, CCL2, CCNA1, CD22, CD33, CD63, CD79A,
CDC14A, CDC25A, CDC26, CDH24, CDYL2, CEACAM19, CEMIP, CETN2, CFAP36, CFD, CFDP1, CGGBP1, CHGA, CHIT1, CHMP2B, CHP1, CILP, CLCN4, CLCN7, CLDN12, CLEC10A, CLEC4A, CLGN, CLN5, CLSPN,
CNDP2, CNGA4, CNIH1, CNOT11, COL13A1, COL14A1, COL4A3, COL5A1, COL6A3, COX5A, COX7B, CPQ, CPT1A, CPT1C, CPVL, CRACD, CREB3L2, CRISP3, CSF3R, CST3, CSTB, CTNNAL1, CTSH, CTSL, CTSS,
CTSV, CUEDC2, CUL4B, CXCL13, CYGB, CYP2R1, CYP4F3, DAB2, DAD1, DCLK3, DDOST, DDR1, DENND1A, DHX32, DIAPH2, DIPK1B, DLEU7, DLG5, DLL4, DNAH1, DNAJC1, DNER, DOCK4, DOCK7, DOK6,
DSN1, DUSP3, EFCAB7, EHD2, EHHADH, EIF2B2, EIF3F, EIF4E2, EIF4G3, ELAPOR1, ELF4, ELMO1, ELOVL5, EMC7, ENO1, ENO2, EPB41, EPDR1, EPRS1, ERG, ETFDH, EXTL2, FABP4, FADS2, FAM117A,
FAM120A, FAM120C, FAM174B, FAM193A, FAM20B, FAM234B, FAM76B, FBRSL1, FBXL17, FBXO11, FCER1A, FCER1G, FCN1, FCN2, FCRL2, FLVCR2, FMNL2, FN1, FOXRED1, FPGS, FPR2, FPR3, FRY, G6PC3, GALE,
GALM, GALNT7, GALT, GARS1, GBE1, GCLC, GDI1, GDPD5, GDPGP1, GGH, GLT1D1, GLYCTK, GNAI3, GNB2, GOLGA5, GOLGA7B, GON7, GPI, GPR137B, GRAMD4, GRK4, GRK5, GSTM2, GUCY2C, H1-2,
HAMP, HECTD4, HIRA, HJURP, HM13, HMCN1, HNRNPLL, HTRA1, IFNAR1, IFNE, IGFBP2, IGFBP3, IGFBP6, IKBIP, IL10RB, IL11RA, IL7R, INO80B, INPP4B, INSL3, IPO11, ITGA7, ITGB1, ITPK1, ITPRIPL1,
JAG1, JAK1, KANK2, KANSL3, KCNE1, KCNQ5, KCNS1, KDELR2, KHNYN, KIF23, KIF3B, KLF8, KLHL3, KLRB1, KREMEN1, KRT72, LAGE3, LDB2, LDLRAD3, LGALS1, LGALS2, LGALS3, LIMD2, LIMS1, LMF2,
LMNB1, LMNB2, LMO2, LMO4, LOXHD1, LPGAT1, LRMDA, LRP8, LRRC20, LRRK2, LTF, LTK, LYNX1, LYNX1-SLURP2, LYST, LZTFL1, MACROD2, MAP1LC3B, MAP1LC3B2, MAP2K6, MAP3K20, MAP4, MAP4K4, MAPK15, MAPK7,
MARCO, MATN2, MCUB, MCUR1, MDH1, MED16, MED24, MED25, MEGF6, MESD, METTL26, METTL6, MICU1, MIMS1, MIPOL1, MLH3, MMP8, MNDA, MNMIP1, MORN2, MPI, MPZL1, MRPS18B, MS4A14, MSI2,
MTHFD1L, MTMR14, MTMR4, MTSS1, MTX1, MUS81, MYBPC3, MYO3B, MYO9B, NAT10, NCKIPSD, NCOA3, NCR1, NECAB2, NETO1, NHS, NLN, NPR1, NR1D1, NR3C1, NR3C2, NRXN1, NSUN7, NTN5, NTNG2,
NUP153, OGFRL1, OLFM4, ORAI2, OSBPL10, OXNAD1, OXSM, P2RY6, P4HA2, P4HB, PACS1, PAICS, PAM, PARPBP, PARVB, PDE9A, PDIA5, PDPN, PDXK, PDYN, PDZD4, PEMT, PEX11A, PFKL, PFKP,
PGAP3, PGK1, PGM3, PHF19, PHPT1, PI4KB, PIGA, PIGK, PIGN, PIP4K2A, PIPOX, PKM, PKN2, PLA1A, PLA2G6, PLBD1, PLCH2, PLD2, PLEKHM2, PLOD2, PLXDC1, PLXDC2, PLXNC1, PMP22, PNKD,
PNPLA7, POFUT1, POLE4, POP7, POU6F1, PPA1, PPA2, PPIB, PPP1R12C, PPWD1, PRELID1, PRKAG2, PRKCB, PRKDC, PRLR, PRMT7, PROCR, PSD4, PSMD5, PSMD8, PTGIR, PTK2B, PTX4, PUS7, PYHIN1,
QTMAN, RAB13, RAB5IF, RAD18, RAD9A, RALA, RAP1A, RAP1GAP, RASL11A, RBM25, RBPJ, RCHY1, RCN1, RDH10, REN, REXO5, RFX8, RGL2, RGL3, RHBDD2, RHEBL1, RHOBTB1, RIMKLA, RNASE6, RNF149,
ROBO1, ROR1, ROR2, RPGRIP1, RPH3AL, RPL13A, RPL5, RPN2, RPS14, RPS4X, RRP1, RTL8A, RTL8B, RTL8C, S100A1, SCARB1, SCN9A, SDCBP, SEC24C, SELL, SELP, SEMA4C, SERPINA1, SERPINB10, SETBP1,
SGTB, SH3PXD2B, SHOX2, SHROOM3, SIGLEC14, SIGLEC5, SIGLEC6, SKAP2, SLAMF8, SLC11A1, SLC1A4, SLC1A5, SLC25A13, SLC25A43, SLC2A5, SLC31A2, SLC39A14, SLC51A, SLC68A1, SLC75A1, SLC7A7, SLCO3A1, SLCO5A1, SLFN12, SLFN12L,
SLPI, SMCHD1, SMG6, SMOX, SMPD1, SMPDL3A, SNAPC3, SNX24, SORCS3, SPINK2, SPINT2, SPIRE1, SPRING1, SPTLC1, SRPK2, STARD13, STAT6, STEAP3, STK3, STK40, STRIP2, STT3A, STX16, STX1B, SUN2,
SUSD6, SYNE1, SYNJ1, SYT8, TAFA1, TAFAZZIN, TBC1D15, TBC1D8, TBL1X, TBL1Y, TBX10, TCAIM, TCF19, TET3, TF, TGDS, TGFB1, THBS3, THUMPD3, TIRAP, TLE4, TLN1, TM2D3, TMA7, TMA7B,
TMBIM4, TMED10, TMED7, TMED7-TICAM2, TMED9, TMEM131L, TMEM258, TMF1, TNFRSF14, TNFRSF1B, TNNI3, TOMM40L, TOMM7, TOPORS, TPD52, TPM2, TRAF3IP2, TRAM1, TRAPPC14, TRAPPC9, TRNAU1AP, TRPC3, TRRAP, TSPAN13, TTC28,
TTLL3, TTLL4, TTLL5, TUBB, TXN, TYK2, UBASH3A, UBE2F, UFSP2, UGGT2, ULK4, UPK3A, USE1, USF2, USP15, USP19, UTS2, VAC14, VAV3, VEGFA, VEGFB, VEPH1, VPS13D, VPS18, VPS9D1,
VWA3A, WDFY1, WDFY3, WDR26, WIF1, WIZ, WNK1, WWC2, YWHAG, YWHAQ, ZBTB17, ZCCHC12, ZCCHC18, ZDHHC15, ZDHHC17, ZDHHC19, ZFP57, ZFYVE28, ZMYND8, ZNF117, ZNF221, ZNF284, ZNF365, ZNF395, ZNF490,
ZNF595, ZNF653, ZNF687, ZNF708, ZNF710, ZNF716, ZNF718, ZNF726, ZNF728, ZNF732, ZNF831, ZNF90, ZNRF1, ZPLD1, ZWINT

Study: PMC8020666
